Organism: Mus musculus
Source: miEAA, GO Annotations indirect mature

microRNAs (134):
mmu-let-7b-5p, mmu-miR-105, mmu-miR-106b-5p, mmu-miR-10a-5p, mmu-miR-10b-5p, mmu-miR-1187, mmu-miR-1195, mmu-miR-1197-3p, mmu-miR-1199-5p, mmu-miR-124-3p, mmu-miR-1264-5p, mmu-miR-129-1-3p, mmu-miR-129-2-3p, mmu-miR-129-5p, mmu-miR-133a-3p, mmu-miR-133b-3p, mmu-miR-136-5p, mmu-miR-139-5p, mmu-miR-141-3p, mmu-miR-146a-5p, mmu-miR-150-5p, mmu-miR-151-5p, mmu-miR-155-5p, mmu-miR-17-5p, mmu-miR-181a-5p,
mmu-miR-182-5p, mmu-miR-185-5p, mmu-miR-186-5p, mmu-miR-1896, mmu-miR-1912-3p, mmu-miR-1947-5p, mmu-miR-199a-3p, mmu-miR-199a-5p, mmu-miR-200b-3p, mmu-miR-200c-3p, mmu-miR-20a-5p, mmu-miR-22-3p, mmu-miR-223-3p, mmu-miR-24-3p, mmu-miR-26a-5p, mmu-miR-27a-3p, mmu-miR-27b-3p, mmu-miR-28a-5p, mmu-miR-290a-5p, mmu-miR-291a-3p, mmu-miR-292a-5p, mmu-miR-294-3p, mmu-miR-295-3p, mmu-miR-297b-3p, mmu-miR-298-5p,
mmu-miR-302a-3p, mmu-miR-302b-3p, mmu-miR-302d-3p, mmu-miR-3064-5p, mmu-miR-3066-5p, mmu-miR-3080-3p, mmu-miR-3082-5p, mmu-miR-3085-3p, mmu-miR-3089-5p, mmu-miR-324-3p, mmu-miR-327, mmu-miR-329-3p, mmu-miR-339-5p, mmu-miR-340-5p, mmu-miR-344d-3p, mmu-miR-344e-3p, mmu-miR-3473a, mmu-miR-3473c, mmu-miR-34b-5p, mmu-miR-362-3p, mmu-miR-363-5p, mmu-miR-376c-3p, mmu-miR-377-3p, mmu-miR-3968, mmu-miR-410-3p,
mmu-miR-453, mmu-miR-466a-3p, mmu-miR-466a-5p, mmu-miR-466b-3p, mmu-miR-466c-3p, mmu-miR-466d-3p, mmu-miR-466d-5p, mmu-miR-466e-3p, mmu-miR-466e-5p, mmu-miR-466f, mmu-miR-466f-3p, mmu-miR-466f-5p, mmu-miR-466h-5p, mmu-miR-466i-3p, mmu-miR-466i-5p, mmu-miR-466j, mmu-miR-466k, mmu-miR-466l-3p, mmu-miR-466l-5p, mmu-miR-466m-3p, mmu-miR-466m-5p, mmu-miR-466n-3p, mmu-miR-466n-5p, mmu-miR-466o-3p, mmu-miR-466p-3p,
mmu-miR-466p-5p, mmu-miR-466q, mmu-miR-467f, mmu-miR-467g, mmu-miR-490-3p, mmu-miR-501-5p, mmu-miR-5101, mmu-miR-5127, mmu-miR-5135, mmu-miR-532-3p, mmu-miR-539-5p, mmu-miR-541-5p, mmu-miR-546, mmu-miR-665-3p, mmu-miR-667-3p, mmu-miR-669c-3p, mmu-miR-669f-3p, mmu-miR-669m-3p, mmu-miR-669m-5p, mmu-miR-6902-3p, mmu-miR-6908-3p, mmu-miR-695, mmu-miR-696, mmu-miR-706, mmu-miR-708-5p,
mmu-miR-709, mmu-miR-743a-3p, mmu-miR-743b-3p, mmu-miR-804, mmu-miR-876-5p, mmu-miR-882, mmu-miR-883a-3p, mmu-miR-883b-3p, mmu-miR-96-5p

microRNA set: response to dietary excess (GO:0002021)
